PXMP2 (Homo sapiens): relations recorded in curated interaction databases

PXMP2 interacts with ABCD3 (BioGRID) [PMID 34079125]; ACBD3 (BioGRID) [PMID 34079125]; ACBD5 (BioGRID) [PMID 34079125]; ACSL3 (BioGRID) [PMID 34079125]; ADCY9 (BioGRID) [PMID 34079125]; AFG3L2 (BioGRID) [PMID 34079125]; AKAP1 (BioGRID) [PMID 34079125]; ALDH3A2 (BioGRID) [PMID 34079125]; ANKLE2 (BioGRID) [PMID 34079125]; ANO6 (BioGRID) [PMID 34079125]; AQP3 (BioGRID) [PMID 33961781]; ARCN1 (BioGRID) [PMID 34079125]; ARFGAP2 (BioGRID) [PMID 34079125]; ARFGAP3 (BioGRID) [PMID 34079125]; ARHGAP1 (BioGRID) [PMID 34079125]; ARMC10 (BioGRID) [PMID 34079125]; ATAD3A (BioGRID) [PMID 34079125]; ATP13A1 (BioGRID) [PMID 34079125]; ATP13A3 (BioGRID) [PMID 33961781]; ATP2A1 (BioGRID) [PMID 33961781]; ATP2B1 (BioGRID) [PMID 34079125]; ATP5F1B (BioGRID) [PMID 34079125]; ATP6AP2 (BioGRID) [PMID 34079125]; ATPAF1 (BioGRID) [PMID 34079125]; ATXN3 (BioGRID) [PMID 34079125].
PXMP2 interacts with AUP1 (BioGRID) [PMID 34079125]; BCAP31 (BioGRID) [PMID 34079125]; C1orf43 (BioGRID) [PMID 34079125]; CACYBP (BioGRID) [PMID 34079125]; CALR (BioGRID) [PMID 34079125]; CALU (BioGRID) [PMID 34079125]; CAMLG (BioGRID) [PMID 34079125]; CANT1 (BioGRID) [PMID 34079125]; CANX (BioGRID) [PMID 34079125]; CCDC47 (BioGRID) [PMID 34079125]; CD80 (BioGRID) [PMID 33961781]; CDC37 (BioGRID) [PMID 34079125]; CDK5RAP3 (BioGRID) [PMID 34079125]; CDKAL1 (BioGRID) [PMID 34079125]; CHMP7 (BioGRID) [PMID 34079125]; CISD1 (BioGRID) [PMID 34079125]; CISD2 (BioGRID) [PMID 34079125]; CKAP4 (BioGRID) [PMID 34079125]; CLCC1 (BioGRID) [PMID 34079125]; CMTM5 (BioGRID) [PMID 33961781]; CMTM8 (BioGRID) [PMID 33961781]; CORO7 (BioGRID) [PMID 34079125]; CRELD1 (BioGRID) [PMID 33961781]; DDRGK1 (BioGRID) [PMID 34079125]; DDX39A (BioGRID) [PMID 32393512].
PXMP2 interacts with DHCR7 (BioGRID) [PMID 34079125]; DNAJC1 (BioGRID) [PMID 34079125]; DNM1L (BioGRID) [PMID 34079125]; EDNRA (BioGRID) [PMID 26186194]; EIF2AK3 (BioGRID) [PMID 34079125]; EMC7 (BioGRID) [PMID 34079125]; EMC8 (BioGRID) [PMID 34079125]; EMD (BioGRID) [PMID 34079125]; ENTR1 (BioGRID) [PMID 34079125]; ERGIC3 (IntAct/BioGRID) [PMID 26186194, 28514442, 33961781]; ESR2 (BioGRID) [PMID 29509190]; ESYT1 (BioGRID) [PMID 34079125]; EXD2 (BioGRID) [PMID 34079125]; FAF2 (BioGRID) [PMID 34079125]; FBXL4 (BioGRID) [PMID 34079125]; FKBP8 (BioGRID) [PMID 34079125]; FNDC3A (BioGRID) [PMID 34079125]; FPR2 (IntAct/BioGRID) [PMID 28514442, 33961781]; GANAB (BioGRID) [PMID 34079125]; GEMIN4 (BioGRID) [PMID 33961781]; GOLGA3 (BioGRID) [PMID 34079125]; GOLGA4 (BioGRID) [PMID 34079125]; GOLGA5 (BioGRID) [PMID 34079125]; GOLGB1 (BioGRID) [PMID 34079125]; GORASP2 (BioGRID) [PMID 34079125].
PXMP2 interacts with GPAT3 (BioGRID) [PMID 34079125]; GPAT4 (BioGRID) [PMID 34079125]; GPM6A (BioGRID) [PMID 26186194]; GPR107 (BioGRID) [PMID 33961781]; GPR12 (BioGRID) [PMID 33961781]; GRAMD1A (BioGRID) [PMID 34079125]; HERC1 (BioGRID) [PMID 34079125]; HK1 (BioGRID) [PMID 34079125]; HK2 (BioGRID) [PMID 34079125]; HLA-C (BioGRID) [PMID 34079125]; HM13 (BioGRID) [PMID 34079125]; HMOX2 (BioGRID) [PMID 34079125]; HSD17B4 (BioGRID) [PMID 34079125]; HSP90B1 (BioGRID) [PMID 34079125]; HUWE1 (BioGRID) [PMID 34079125]; HYOU1 (BioGRID) [PMID 34079125]; IFT70B (IntAct/BioGRID) [PMID 27173435]; INF2 (BioGRID) [PMID 34079125]; ITGB1 (BioGRID) [PMID 34079125]; ITPR1 (BioGRID) [PMID 34079125]; ITPR2 (BioGRID) [PMID 34079125]; ITPR3 (BioGRID) [PMID 34079125]; JPH1 (BioGRID) [PMID 34079125]; KLK1 (BioGRID) [PMID 33961781]; KRT40 (BioGRID) [PMID 25416956].
PXMP2 interacts with KTN1 (BioGRID) [PMID 34079125]; LBR (BioGRID) [PMID 34079125]; LEMD3 (BioGRID) [PMID 34079125]; LMAN1 (BioGRID) [PMID 34079125]; LMBR1L (BioGRID) [PMID 31073040]; LMF2 (BioGRID) [PMID 34079125]; LMNB1 (BioGRID) [PMID 34079125]; LNPK (BioGRID) [PMID 34079125]; LPAR6 (BioGRID) [PMID 26186194, 33961781]; LRPAP1 (BioGRID) [PMID 34079125]; LRRC55 (BioGRID) [PMID 33961781]; LRRC59 (BioGRID) [PMID 34079125]; LSG1 (BioGRID) [PMID 34079125]; MACO1 (BioGRID) [PMID 34079125]; MARCHF5 (BioGRID) [PMID 34079125]; MAVS (BioGRID) [PMID 34079125]; MFF (BioGRID) [PMID 34079125]; MIA3 (BioGRID) [PMID 34079125]; MME (IntAct/BioGRID) [PMID 28514442, 33961781]; MMGT1 (BioGRID) [PMID 34079125]; MOSPD2 (BioGRID) [PMID 34079125]; MTARC2 (BioGRID) [PMID 34079125]; MTDH (BioGRID) [PMID 34079125]; MTFR1 (BioGRID) [PMID 34079125]; MTFR2 (BioGRID) [PMID 34079125].
PXMP2 interacts with NBR1 (BioGRID) [PMID 34079125]; NDC1 (BioGRID) [PMID 34079125]; NKAIN1 (BioGRID) [PMID 33961781]; NPLOC4 (BioGRID) [PMID 34079125]; NSFL1C (BioGRID) [PMID 34079125]; NUDCD3 (BioGRID) [PMID 34079125]; NUP35 (BioGRID) [PMID 34079125]; OCIAD1 (BioGRID) [PMID 34079125]; OSBPL8 (BioGRID) [PMID 34079125]; P4HB (BioGRID) [PMID 34079125]; PALD1 (BioGRID) [PMID 34079125]; PDCL (BioGRID) [PMID 34079125]; PDE3B (BioGRID) [PMID 34079125]; PDIA3 (BioGRID) [PMID 34079125]; PDIA4 (BioGRID) [PMID 34079125]; PDXDC1 (BioGRID) [PMID 34079125]; PDZD8 (BioGRID) [PMID 34079125]; PEG10 (BioGRID) [PMID 34079125]; PEX1 (BioGRID) [PMID 34079125]; PEX11B (BioGRID) [PMID 34079125]; PEX13 (BioGRID) [PMID 34079125]; PEX14 (BioGRID) [PMID 34079125]; PEX19 (IntAct/BioGRID) [PMID 11590176, 14709540, 21102411, 26186194, 28514442, 33961781 and 1 more]; PEX3 (BioGRID) [PMID 34079125]; PEX5 (BioGRID) [PMID 34079125].
PXMP2 interacts with PEX6 (BioGRID) [PMID 34079125]; PGAM2 (BioGRID) [PMID 34079125]; PGRMC1 (BioGRID) [PMID 34079125]; PGRMC2 (BioGRID) [PMID 34079125]; PJA2 (BioGRID) [PMID 34079125]; PKMYT1 (BioGRID) [PMID 34079125]; POR (BioGRID) [PMID 34079125]; PPIB (BioGRID) [PMID 34079125]; PREB (BioGRID) [PMID 34079125]; PRKAR2A (BioGRID) [PMID 34079125]; PRKCI (BioGRID) [PMID 34079125]; PRKCSH (BioGRID) [PMID 34079125]; PSMC3 (BioGRID) [PMID 34079125]; PSMD1 (BioGRID) [PMID 34079125]; PSMD4 (BioGRID) [PMID 34079125]; PTDSS1 (BioGRID) [PMID 34079125]; PTPN1 (BioGRID) [PMID 34079125]; PTPN2 (BioGRID) [PMID 34079125]; RAB11A (BioGRID) [PMID 34079125]; RAB1A (BioGRID) [PMID 34079125]; RAB29 (BioGRID) [PMID 34079125]; RAB3GAP1 (BioGRID) [PMID 34079125]; RAB3GAP2 (BioGRID) [PMID 34079125]; RAB6A (BioGRID) [PMID 34079125]; RAB7A (BioGRID) [PMID 34079125].
PXMP2 interacts with RABL3 (BioGRID) [PMID 34079125]; RAMP2 (BioGRID) [PMID 33961781]; REEP4 (BioGRID) [PMID 34079125]; RHOT2 (BioGRID) [PMID 34079125]; RNF185 (BioGRID) [PMID 33961781]; RNF4 (BioGRID) [PMID 29180619]; RPN1 (BioGRID) [PMID 34079125]; RPS27A (BioGRID) [PMID 34079125]; RRBP1 (BioGRID) [PMID 34079125]; RTN1 (BioGRID) [PMID 34079125]; SAR1B (BioGRID) [PMID 34079125]; SCFD1 (BioGRID) [PMID 34079125]; SEC16A (BioGRID) [PMID 34079125]; SEC22B (BioGRID) [PMID 34079125]; SEC23IP (BioGRID) [PMID 34079125]; SENP2 (BioGRID) [PMID 34079125]; SERPINH1 (BioGRID) [PMID 34079125]; SIVA1 (IntAct/BioGRID) [PMID 16683188]; SLC11A2 (BioGRID) [PMID 33961781]; SLC12A2 (BioGRID) [PMID 34079125]; SLC15A1 (IntAct/BioGRID) [PMID 28514442, 33961781]; SLC18A1 (IntAct/BioGRID) [PMID 26186194, 28514442, 33961781]; SLC18A2 (BioGRID) [PMID 33961781]; SLC1A1 (IntAct/BioGRID) [PMID 28514442, 33961781]; SLC22A16 (IntAct/BioGRID) [PMID 28514442, 33961781].
PXMP2 interacts with SLC22A4 (BioGRID) [PMID 33961781]; SLC24A3 (BioGRID) [PMID 33961781]; SLC26A6 (BioGRID) [PMID 33961781]; SLC30A9 (BioGRID) [PMID 34079125]; SLC39A9 (IntAct/BioGRID) [PMID 28514442, 33961781]; SLC5A4 (BioGRID) [PMID 33961781]; SLC5A6 (BioGRID) [PMID 33961781]; SLC5A8 (IntAct/BioGRID) [PMID 28514442]; SLC6A15 (IntAct/BioGRID) [PMID 28514442, 33961781]; SLC7A8 (BioGRID) [PMID 33961781]; SMCR8 (BioGRID) [PMID 34079125]; SMIM12 (BioGRID) [PMID 34079125]; SMPD4 (BioGRID) [PMID 34079125]; SNAP29 (BioGRID) [PMID 34079125]; SNAP47 (BioGRID) [PMID 34079125]; SPAG6 (BioGRID) [PMID 33961781]; SQSTM1 (BioGRID) [PMID 34079125]; SRPRA (BioGRID) [PMID 34079125]; STBD1 (BioGRID) [PMID 34079125]; STIM1 (BioGRID) [PMID 34079125]; STIM2 (BioGRID) [PMID 34079125]; STT3B (BioGRID) [PMID 34079125]; STUB1 (BioGRID) [PMID 34079125]; STX18 (BioGRID) [PMID 34079125]; STX5 (BioGRID) [PMID 34079125].
PXMP2 interacts with SUCO (BioGRID) [PMID 34079125]; SUN1 (BioGRID) [PMID 34079125]; SV2A (BioGRID) [PMID 33961781]; SYNE1 (BioGRID) [PMID 34079125]; SYNE2 (BioGRID) [PMID 34079125]; TACC1 (BioGRID) [PMID 34079125]; TDRKH (BioGRID) [PMID 34079125]; TEX2 (BioGRID) [PMID 34079125]; TEX264 (BioGRID) [PMID 34079125]; TM4SF5 (BioGRID) [PMID 33961781]; TMCO1 (BioGRID) [PMID 34079125]; TMCO3 (IntAct/BioGRID) [PMID 28514442, 33961781]; TMEM135 (BioGRID) [PMID 34079125]; TMEM199 (BioGRID) [PMID 34079125]; TMEM201 (BioGRID) [PMID 34079125]; TMEM209 (BioGRID) [PMID 34079125]; TMEM214 (BioGRID) [PMID 34079125]; TMF1 (BioGRID) [PMID 34079125]; TMPO (BioGRID) [PMID 34079125]; TMTC3 (BioGRID) [PMID 34079125]; TMX1 (BioGRID) [PMID 34079125]; TOMM22 (BioGRID) [PMID 34079125]; TOR1AIP1 (BioGRID) [PMID 34079125]; TOR1AIP2 (BioGRID) [PMID 34079125]; TRDN (IntAct/BioGRID) [PMID 28514442, 33961781].
PXMP2 interacts with TRIM13 (BioGRID) [PMID 34079125]; TRIP11 (BioGRID) [PMID 34079125]; TRPM7 (BioGRID) [PMID 34079125]; TSPAN8 (BioGRID) [PMID 33961781]; TTYH1 (BioGRID) [PMID 33961781]; TXNL1 (BioGRID) [PMID 34079125]; UBA52 (BioGRID) [PMID 34079125]; UBB (BioGRID) [PMID 34079125]; UBC (BioGRID) [PMID 34079125]; UBE2J1 (BioGRID) [PMID 34079125]; UBE3A (BioGRID) [PMID 34079125]; UBIAD1 (BioGRID) [PMID 34079125]; UBL4A (BioGRID) [PMID 34079125]; UBXN4 (BioGRID) [PMID 34079125]; UBXN6 (BioGRID) [PMID 34079125]; UBXN8 (BioGRID) [PMID 34079125]; UFL1 (BioGRID) [PMID 34079125]; UGT2B7 (IntAct) [PMID 24366439]; USE1 (BioGRID) [PMID 34079125]; USP30 (BioGRID) [PMID 34079125]; USP33 (BioGRID) [PMID 34079125]; VANGL1 (BioGRID) [PMID 34079125]; VAPA (BioGRID) [PMID 34079125]; VAPB (BioGRID) [PMID 34079125]; VCP (BioGRID) [PMID 34079125].
PXMP2 interacts with VCPIP1 (BioGRID) [PMID 34079125]; VEZT (BioGRID) [PMID 34079125]; VPS13D (BioGRID) [PMID 34079125]; VRK2 (BioGRID) [PMID 34079125]; WDR41 (BioGRID) [PMID 34079125]; WFS1 (BioGRID) [PMID 34079125]; WWOX (BioGRID) [PMID 34079125]; YKT6 (BioGRID) [PMID 34079125]; ZC3HAV1 (BioGRID) [PMID 34079125].